Aneurysm MP:0003279
Mus musculus, Enrichr library MGI Mammalian Phenotype Level 4 2024

Set type: genes associated with a phenotype
Resource: http://www.informatics.jax.org/

Genes (11):
Atp7a Col1a1 Efemp2 Hspg2 Il1rn Klf2 Mrtfb Ntf3 Parva Runx1 Sgcb
